TESK1
Homo sapiens, Harmonizome dataset PhosphoSitePlus Substrates of Kinases

testis-specific kinase 1. This gene product is a serine/threonine protein kinase that contains an N-terminal protein kinase domain and a C-terminal proline-rich domain. Its protein kinase domain is most closely related to those of the LIM motif-containing protein kinases (LIMKs). The encoded protein can phosphorylate myelin basic protein and histone in vitro. The testicular germ cell-specific expression and developmental pattern of expression of the mouse gene suggests that this gene plays an important role at and after the meiotic phase of spermatogenesis. [provided by RefSeq, Jul 2008] (NCBI Entrez Gene Database, 7016)

Link: http://www.ncbi.nlm.nih.gov/gene/7016
Set type: kinase
Association: substrate-kinase associations from low-throughput or high-throughput phosphoproteomics data
Measurement: association by data aggregation

Genes (1):
- CFL1 (cofilin 1)
